Organism: Homo sapiens
Source: Probes & Drugs

Targets (4):
- GYRA: biochemical pActivity 8.05
- GYRB: biochemical pActivity 8.05
- PARC: biochemical pActivity 7.92
- PARE: biochemical pActivity 7.92

Compound: SPR719
